Organism: Homo sapiens
Source: miEAA, miRTarBase mature

microRNAs (26):
hsa-miR-124-3p, hsa-miR-1285-3p, hsa-miR-1323, hsa-miR-30a-3p, hsa-miR-30d-3p, hsa-miR-30e-3p, hsa-miR-3187-5p, hsa-miR-4276, hsa-miR-4468, hsa-miR-4756-3p, hsa-miR-4793-3p, hsa-miR-508-5p, hsa-miR-5189-5p, hsa-miR-5190, hsa-miR-548o-3p, hsa-miR-548p, hsa-miR-612, hsa-miR-6512-3p, hsa-miR-661, hsa-miR-6720-5p, hsa-miR-6849-3p, hsa-miR-6860, hsa-miR-766-3p, hsa-miR-7703, hsa-miR-891a-5p,
hsa-miR-939-3p

microRNA set: ATP8B3
